Organism: Xenopus tropicalis
Source: Alliance of Genome Resources disease annotations
Evidence codes: IEA electronic annotation

Associated genes (1):
- xilr1 (Ig-like receptor 1): implicated via orthology, IEA based on GP6 (Hsa)

Disease: coronary thrombosis
Coagulation of blood in any of the CORONARY VESSELS. The presence of a blood clot (THROMBUS) often leads to MYOCARDIAL INFARCTION.
Identifier: DOID:11847
Synonyms: coronary artery thrombosis; coronary thromboses
Parent terms: is a thrombosis; is a coronary artery disease
